T cell activation via T cell receptor contact with antigen bound to MHC molecule on antigen presenting cell
Mus musculus, Gene Ontology annotations

The change in morphology and behavior of a mature or immature T cell resulting from exposure to an antigen for which its T cell receptor is specific bound to an MHC molecule on an antigen presenting cell, leading to the initiation or perpetuation of an immune response.

Identifier: GO:0002291
Synonyms: T lymphocyte activation via T cell receptor contact with antigen bound to MHC molecule on antigen presenting cell; T-cell activation via T cell receptor contact with antigen bound to MHC molecule on antigen presenting cell; T-lymphocyte activation via T cell receptor contact with antigen bound to MHC molecule on antigen presenting cell
Parent terms: is a T cell activation involved in immune response
Aspect: biological process
Evidence codes: IDA direct assay; IEA electronic annotation; IMP mutant phenotype; ISO sequence orthology

Genes annotated directly (8):
- Apbb1ip (amyloid beta precursor protein binding family B member 1 interacting protein): acts upstream of or within, IDA PMID:17403904
- Fgl2 (fibrinogen-like protein 2): acts upstream of or within, IMP PMID:29341118
- Icam1 (intercellular adhesion molecule 1): involved in, IEA; ISO
- Itgal (integrin alpha L): involved in, IEA; ISO
- Plxna1 (plexin A1): involved in, IDA (occurs in dendritic cell) PMID:16715077; IEA; ISO
- Sema6d (sema domain, transmembrane domain (TM), and cytoplasmic domain, (semaphorin) 6D): acts upstream of or within, ISO | involved in, IDA PMID:16715077
- Trem2 (triggering receptor expressed on myeloid cells 2): involved in, IDA PMID:16715077; IEA; ISO
- Tyrobp (TYRO protein tyrosine kinase binding protein): involved in, IDA PMID:16715077
